Compound: PD227662
Species: Homo sapiens
Database: Probes & Drugs

Targets (7):
- CYP1A2 (cytochrome P450 family 1 subfamily A member 2): biochemical pActivity 5.15
- CYP2C19 (cytochrome P450 family 2 subfamily C member 19): biochemical pActivity 6.4
- CYP2C9 (cytochrome P450 family 2 subfamily C member 9): biochemical pActivity 5.85
- CYP2D6 (cytochrome P450 family 2 subfamily D member 6 (gene/pseudogene)): biochemical pActivity 4.65
- CYP3A4 (cytochrome P450 family 3 subfamily A member 4): biochemical pActivity 6.7
- FTL (ferritin light chain): biochemical pActivity 4.6
- RORC (RAR related orphan receptor C): biochemical pActivity 5.2
